# hereditary nonpolyposis colorectal cancer type 8

Organism: Caenorhabditis elegans
Source: Alliance of Genome Resources disease annotations
Evidence codes: IEA electronic annotation

A Lynch syndrome that has material basis in heterozygous deletion of the 3' part of the EPCAM gene and intergenic regions adjacent to the MSH2 gene on chromosome 2p21. This results in transcriptional read-through and silencing of MSH2 in tissues expressing EPCAM.

Associated genes (1):
- msh-2 (DNA mismatch repair proteins mutS family domain-containing protein): implicated via orthology, IEA based on MSH2 (Sce)

Identifier: DOID:0070270
Synonyms: HNPCC8; LYNCH SYNDROME 8
Parent terms: is a chromosomal deletion syndrome; is a Lynch syndrome
